Disease: lung small cell carcinoma
Species: Xenopus laevis
Database: Alliance of Genome Resources disease annotations
Description: A lung carcinoma that has material basis in primitive-appearing cells that are smaller than normal cells and is located in the lung.
Identifier: DOID:5409
Synonyms: oat cell carcinoma of lung; oat cell lung cancer; small cell cancer of the lung; small cell carcinoma of lung; small cell lung cancer; small cell neuroendocrine carcinoma
Parent terms: is a small cell carcinoma; is a neuroendocrine carcinoma; is a bronchus carcinoma; is a lung carcinoma
Evidence codes: IEA electronic annotation

Associated genes (61):
- kdm6a.S (lysine demethylase 6A S homeolog): implicated via orthology, IEA based on KDM6A (Hsa)
- lamb3.S (laminin subunit beta 3 S homeolog): implicated via orthology, IEA based on LAMB3 (Hsa)
- kmt2d.L (lysine methyltransferase 2D L homeolog): implicated via orthology, IEA based on KMT2D (Hsa)
- tp73.S (tumor protein p73 S homeolog): implicated via orthology, IEA based on TP73 (Hsa)
- lamc2.L (laminin subunit gamma 2 L homeolog): implicated via orthology, IEA based on LAMC2 (Hsa)
- mtor.L (mechanistic target of rapamycin kinase L homeolog): implicated via orthology, IEA based on MTOR (Hsa)
- lama3.L (laminin subunit alpha 3 L homeolog): implicated via orthology, IEA based on LAMA3 (Hsa)
- itgb1.S (integrin subunit beta 1 S homeolog): marker via orthology, IEA based on ITGB1 (Hsa)
- ccnd1.S (cyclin D1 S homeolog): implicated via orthology, IEA based on CCND1 (Hsa)
- trpa1.S (transient receptor potential cation channel, subfamily A, member 1 S homeolog): marker via orthology, IEA based on TRPA1 (Hsa)
- apoa1.L (apolipoprotein A-I L homeolog): marker via orthology, IEA based on APOA1 (Hsa)
- max.S (MYC associated factor X S homeolog): implicated via orthology, IEA based on MAX (Hsa)
- chrna9.L (cholinergic receptor, nicotinic alpha 9 L homeolog): implicated via orthology, IEA based on CHRNA9 (Hsa)
- ccnd1.L (cyclin D1 L homeolog): implicated via orthology, IEA based on CCND1 (Hsa)
- max.L (MYC associated factor X L homeolog): implicated via orthology, IEA based on MAX (Hsa)
- e2f1.L (E2F transcription factor 1 L homeolog): marker via orthology, IEA based on E2F1 (Hsa) | implicated via orthology, IEA based on E2F1 (Hsa)
- grp.S (gastrin releasing peptide S homeolog): marker via orthology, IEA based on GRP (Hsa)
- ptk2.S (protein tyrosine kinase 2 S homeolog): implicated via orthology, IEA based on PTK2 (Hsa) | marker via orthology, IEA based on PTK2 (Hsa)
- xpo5.S (exportin 5 S homeolog): implicated via orthology, IEA based on XPO5 (Hsa)
- skp2.L (S-phase kinase-associated protein 2, E3 ubiquitin protein ligase L homeolog): marker via orthology, IEA based on SKP2 (Hsa)
- pbrm1.L (polybromo 1 L homeolog): implicated via orthology, IEA based on PBRM1 (Hsa)
- e2f1.S (E2F transcription factor 1 S homeolog): implicated via orthology, IEA based on E2F1 (Hsa) | marker via orthology, IEA based on E2F1 (Hsa)
- rictor.S (RPTOR independent companion of MTOR, complex 2 S homeolog): marker via orthology, IEA based on RICTOR (Hsa)
- chrna5.L (cholinergic receptor nicotinic alpha 5 subunit L homeolog): marker via orthology, IEA based on CHRNA5 (Hsa)
- rictor.L (RPTOR independent companion of MTOR, complex 2 L homeolog): marker via orthology, IEA based on RICTOR (Hsa)
- mthfr.L (methylenetetrahydrofolate reductase (NAD(P)H) L homeolog): implicated via orthology, IEA based on MTHFR (Hsa)
- bcl2.S (B-cell CLL/lymphoma 2 S homeolog): implicated via orthology, IEA based on BCL2 (Hsa)
- axin2l.S (axin 2 like S homeolog): implicated via orthology, IEA based on AXIN2 (Hsa)
- atm.L (ATM serine/threonine kinase L homeolog): implicated via orthology, IEA based on ATM (Hsa)
- acvr1b.L (activin A receptor type 1B L homeolog): implicated via orthology, IEA based on ACVR1B (Hsa)
- foxa1.S (forkhead box A1 S homeolog): marker via orthology, IEA based on FOXA1 (Hsa)
- rad52.S (RAD52 homolog, DNA repair protein S homeolog): implicated via orthology, IEA based on RAD52 (Hsa)
- eef2.2.S (eukaryotic translation elongation factor 2, gene 2 S homeolog): marker via orthology, IEA based on EEF2 (Hsa)
- cyp24a1.L (cytochrome P450 family 24 subfamily A member 1 L homeolog): implicated via orthology, IEA based on CYP24A1 (Hsa)
- pik3r1.S (phosphoinositide-3-kinase regulatory subunit 1 S homeolog): implicated via orthology, IEA based on PIK3R1 (Hsa)
- eef2.S (eukaryotic translation elongation factor 2, gene 1 S homeolog): marker via orthology, IEA based on EEF2 (Hsa)
- tp73.L (tumor protein p73 L homeolog): implicated via orthology, IEA based on TP73 (Hsa)
- rarb.S (retinoic acid receptor beta S homeolog): implicated via orthology, IEA based on RARB (Hsa)
- bcl2.L (B-cell CLL/lymphoma 2 L homeolog): implicated via orthology, IEA based on BCL2 (Hsa)
- apoa1.S (apolipoprotein A-I S homeolog): marker via orthology, IEA based on APOA1 (Hsa)
- mthfr.S (methylenetetrahydrofolate reductase (NAD(P)H) S homeolog): implicated via orthology, IEA based on MTHFR (Hsa)
- acvr1b.S (activin A receptor type 1B S homeolog): implicated via orthology, IEA based on ACVR1B (Hsa)
- kdm6a.L (lysine demethylase 6A L homeolog): implicated via orthology, IEA based on KDM6A (Hsa)
- cyp24a1.S (cytochrome P450 family 24 subfamily A member 1 S homeolog): implicated via orthology, IEA based on CYP24A1 (Hsa)
- trpa1.L (transient receptor potential cation channel, subfamily A, member 1 L homeolog): marker via orthology, IEA based on TRPA1 (Hsa)
- atrx.L (ATRX chromatin remodeler L homeolog): implicated via orthology, IEA based on ATRX (Hsa)
- pik3r1.L (phosphoinositide-3-kinase regulatory subunit 1 L homeolog): implicated via orthology, IEA based on PIK3R1 (Hsa)
- chrna5.S (cholinergic receptor nicotinic alpha 5 subunit S homeolog): marker via orthology, IEA based on CHRNA5 (Hsa)
- atrx.S (ATRX chromatin remodeler S homeolog): implicated via orthology, IEA based on ATRX (Hsa)
- eef2.L (eukaryotic translation elongation factor 2, gene 1 L homeolog): marker via orthology, IEA based on EEF2 (Hsa)
- foxa1.L (forkhead box A1 L homeolog): marker via orthology, IEA based on FOXA1 (Hsa)
- kmt2d.S (lysine methyltransferase 2D S homeolog): implicated via orthology, IEA based on KMT2D (Hsa)
- chrnb4.L (cholinergic receptor, nicotinic beta 4 L homeolog): marker via orthology, IEA based on CHRNB4 (Hsa)
- axin2l.L (axin 2 like L homeolog): implicated via orthology, IEA based on AXIN2 (Hsa)
- chrnb4.S (cholinergic receptor, nicotinic beta 4 S homeolog): marker via orthology, IEA based on CHRNB4 (Hsa)
- itgb1.L (integrin subunit beta 1 L homeolog): marker via orthology, IEA based on ITGB1 (Hsa)
- rarb.L (retinoic acid receptor beta L homeolog): implicated via orthology, IEA based on RARB (Hsa)
- fat1.L (FAT atypical cadherin 1 L homeolog): implicated via orthology, IEA based on FAT1 (Hsa)
- ptk2.L (protein tyrosine kinase 2 L homeolog): implicated via orthology, IEA based on PTK2 (Hsa) | marker via orthology, IEA based on PTK2 (Hsa)
- grp.L (gastrin releasing peptide L homeolog): marker via orthology, IEA based on GRP (Hsa)
- fat1.S (FAT atypical cadherin 1 S homeolog): implicated via orthology, IEA based on FAT1 (Hsa)
